Organism: Mus musculus
Source: MSigDB 2026.2.Mm, GO molecular function

Members (20):
Panx1, Abcc5, Slc35b2, Ank, Slc19a1, Slc17a9, Slc25a41, Slc25a5, Slc25a23, Slc25a4, Abcc4, Slc46a2, Slc25a17, Slc25a42, Slc25a25, Slc25a31, Slc35b3, Slc25a24, Lrrc8a, Slc35b1

Gene set: GOMF_PURINE_RIBONUCLEOTIDE_TRANSMEMBRANE_TRANSPORTER_ACTIVITY
purine ribonucleotide transmembrane transporter activity
Exact source: GO:0005346
